Gene set: bile ductule
Species: Danio rerio
Database: FishEnrichr library Phenotype GeneRIF
Set type: genes linked to the term through PubMed papers that mention both

Genes (9):
- add3a (adducin 3 (gamma) a)
- cdk5 (cyclin dependent kinase 5)
- cldn15lb (claudin 15-like b)
- id2a (inhibitor of DNA binding 2a)
- ifng1 (interferon gamma 1)
- ifng1r (interferon gamma related)
- jag1b (jagged canonical Notch ligand 1b)
- jag2b (jagged canonical Notch ligand 2b)
- sox9b (SRY-box transcription factor 9b)
